Structure: mammary gland alveolus
Species: Mus musculus
Database: Alliance of Genome Resources curated wild-type expression
Identifier: EMAPA:36566
Parent terms: part of mammary gland
Aspect: anatomical structure

Genes expressed here (3):
- Bmx (BMX non-receptor tyrosine kinase): (TS28, RNA in situ) PMID:11382770
- Lamb1 (laminin B1): (TS28, immunohistochemistry) PMID:7898049
- Lamb3 (laminin, beta 3): (TS28, immunohistochemistry) PMID:7898049
